phospholipase D activator activity
Bos taurus, Gene Ontology annotations

Binds to and increases the activity of the enzyme phospholipase D.

Identifier: GO:1990583
Parent terms: is a phospholipase activator activity
Aspect: molecular function
Evidence codes: ISS sequence or structural similarity

Genes annotated directly (1):
- ARL1 (ADP ribosylation factor like GTPase 1): enables, ISS
